# granular corneal dystrophy 2

Organism: Homo sapiens
Source: DISEASES (Jensen lab), knowledge channel; confidence from 1 to 5

An corneal granular dystrophy that is characterized by recurrent erosions and stellate or thorn-like opacification located in the cornea, hyaline and amyloid deposits in the stroma, and progressive vision loss later in life, and has material basis in autosomal dominant inheritance of mutation of transforming growth factor beta-induced gene on chromosome 5q31.1, which encodes keratoepithelin. Abnormalities lead to increased hyaline and amyloid protein deposition and disruption of the corneal surface.

Genes annotated directly (1):
- TGFBI (transforming growth factor beta induced): confidence 4, AmyCo

Identifier: DOID:0060444
Synonyms: ACD; Avellino corneal dystrophy; CDA; CGD2; combined granular-lattice corneal dystrophies; combined granular-lattice corneal dystrophy
Parent terms: is a granular corneal dystrophy
